# Cholestasis progressive familial intrahepatic 3

Organism: Homo sapiens
Source: Enrichr library Rare Diseases GeneRIF ARCHS4 Predictions
Set type: genes associated with a disease
Resource: https://www.ncbi.nlm.nih.gov/gene/about-generif

Genes (200):
A1CF, AADAC, ABCC6, ABCG8, ACOX1, ACOX2, ACSL5, ACSM2A, ACSM2B, ACSM5, ADH1C, ADH6, AFM, AGT, AGXT, AKR1C4, AKR7A3, ALB, ALDH4A1, ALDOB, AMBP, ANG, ANGPTL3, ANPEP, AOC1,
AOX1, APOA5, APOC3, APOC4-APOC2, APOH, ARG1, ASGR2, ATRN, BAAT, BHMT2, C1orf115, C1S, C2, C2orf72, C3, C4A, C4B, C4BPA, C5, C6, C8A, C8B, C9, CAPN5, CCL15-CCL14,
CDH17, CDHR2, CDHR5, CES2, CFB, CFH, CFHR4, CFHR5, CFI, CGN, CLCA1, CLRN3, CP, CPB2, CREB3L3, CYP2C18, CYP2C8, CYP2C9, CYP2J2, CYP4F12, CYP4F2, CYP8B1, DPYS, EHHADH, ENPEP,
ENTPD5, ENTPD8, EPB41L4B, EPCAM, EPHX1, EPS8L2, EPS8L3, ERBB3, F11, F13B, F2, F7, F9, FABP1, FGA, FGB, FGG, FGL1, FMO5, FTCD, G6PC1, GBA3, GJB1, GLUD1, GLYCTK,
GNA11, GPA33, GUCY2C, HABP2, HAO1, HGD, HKDC1, HNF4A, HP, HPD, HPN, HPR, HPX, HRG, HSD17B6, INHBC, ISX, ITIH1, ITIH2, ITIH3, ITIH4, KHK, KNG1, KRT20, LGALS4,
MAOA, MAOB, MAT1A, MBL2, MEP1A, MGAT4B, MISP, MLXIPL, MOGAT2, MST1, MTND4P20, MTTP, MUC13, MYH14, MYO1A, MYO1D, NAT2, NR1H4, NR1I2, ORM1, ORM2, OTC, PAH, PBLD, PCK1,
PCK2, PLA2G12B, PLG, PLS1, PON1, PRAP1, PROC, PRODH2, PRR15L, PTPRH, RNF128, RP11-400G3.5, RP11-407N17.3, SAA4, SEC16B, SELENOP, SEMA4G, SERPINA1, SERPINA4, SERPINC1, SERPIND1, SERPINF2, SLC17A4, SLC22A1, SLC22A7,
SLC28A1, SLC2A2, SLC38A3, SLC39A14, SLC39A5, SLC5A9, SLCO1B1, SOWAHB, TDO2, TF, TMEM176A, TMEM45B, TMEM82, TSPAN8, UGT1A4, UGT2A3, UGT2B10, UGT2B15, UGT2B4, UGT2B7, USH1C, VIL1, VNN1, VTN, ZG16
